Proximal tubular cell, Kidney, Papillary renal cell carcinoma
Homo sapiens, CellMarker 2.0

Cell Ontology: CL:1000839
Papers: Single-cell chromatin accessibility landscape in kidney identifies additional cell-of-origin in heterogenous papillary renal cell carcinoma. Nature communications 2022 (PMID 35013217)
Tissue: Kidney
Condition: Papillary renal cell carcinoma

Marker genes (1):
- AQP1 (aquaporin 1 (Colton blood group)): experiment (PMID 35013217)
